Disease: hypercalcemia
Species: Mus musculus
Database: Rat Genome Database disease ontology annotations
Description: Abnormally high level of calcium in the blood.
Identifier: DOID:12678
Synonyms: hypercalcemia disease; hypercalcemias; Milk Alkali Syndrome
Parent terms: is a calcium metabolism disease; is a Water-Electrolyte Imbalance
Child terms with annotated genes: familial hypocalciuric hypercalcemia (8); SHORT syndrome (1); Infantile Hypercalcemia (4)
Evidence codes: IMP mutant phenotype; ISO sequence orthology

Genes annotated directly (18):
- Tnfrsf11b (tumor necrosis factor receptor superfamily, member 11b (osteoprotegerin)): ISO from CTD PMID:15845617
- Calcr (calcitonin receptor): ISO from CTD PMID:18627265
- Tnf (tumor necrosis factor): ISO from CTD PMID:10638776
- Cyp27b1 (cytochrome P450, family 27, subfamily b, polypeptide 1): ISO from CTD PMID:20427501
- Pthlh (parathyroid hormone-like peptide): ISO from CTD PMID:10638776
- Cyp24a1 (cytochrome P450, family 24, subfamily a, polypeptide 1): ISO from CTD PMID:22337913; ISO from ClinVar PMID:25741868
- Il6 (interleukin 6): ISO from CTD PMID:10638776
- Casr (calcium-sensing receptor): IMP PMID:12671052; ISO from ClinVar PMID:15591042; ISO PMID:20602573; 1 more
- Wdr19 (WD repeat domain 19): ISO from ClinVar PMID:23683095
- Afg3l2 (AFG3-like AAA ATPase 2): ISO from ClinVar PMID:20725928
- Gatm (glycine amidinotransferase (L-arginine:glycine amidinotransferase)): ISO from ClinVar PMID:25741868
- Braf (B-Raf proto-oncogene, serine/threonine kinase): ISO from ClinVar PMID:25741868
- Pth (parathyroid hormone): ISO from CTD PMID:10638776; ISO PMID:23261531
- Tnfsf11 (tumor necrosis factor (ligand) superfamily, member 11): ISO from CTD PMID:15845617
- Pth1r (parathyroid hormone 1 receptor): ISO PMID:16036863
- Slc34a1 (solute carrier family 34 (sodium phosphate), member 1): ISO from ClinVar PMID:17576681; ISO from CTD PMID:9560283
- Kl (klotho): ISO from CTD PMID:17710231
- Calca (calcitonin/calcitonin-related polypeptide, alpha): ISO from CTD PMID:1115441

Further genes annotated to more specific terms (9):
Gna11, Slc34a3, Ap2s1, Pik3r1, Hprt1, Alpl, Ocrl, Prps1, Grhpr
